peptidyltransferase activity
Saccharomyces cerevisiae S288C, Gene Ontology annotations

Catalysis of the reaction: peptidyl-tRNA(1) + aminoacyl-tRNA(2) = tRNA(1) + peptidylaminoacyl-tRNA(2). This reaction is catalyzed by a ribozyme.

Identifier: GO:0000048
Parent terms: is a aminoacyltransferase activity; is a catalytic activity, acting on a protein; is a catalytic activity, acting on a tRNA
Aspect: molecular function
Evidence codes: NAS non-traceable author statement

Complexes and other annotated entities (2):
- 54S mitochondrial large ribosomal subunit: enables, NAS PMID:28154081
- 60S cytosolic large ribosomal subunit: enables, NAS PMID:3897837
